Regulator: E4F1 (E4F transcription factor 1)
Species: Homo sapiens
Database: RegNetwork

Targets (8):
- ANP32A (acidic nuclear phosphoprotein 32 family member A)
- RASSF1 (Ras association domain family member 1)
- CCNA2 (cyclin A2)
- EHMT2 (euchromatic histone lysine methyltransferase 2)
- CDKN2A (cyclin dependent kinase inhibitor 2A)
- SMAD9 (SMAD family member 9)
- TP53 (tumor protein p53)
- RB1 (RB transcriptional corepressor 1)
